# GO0006104 succinyl coa metabolic process

Organism: Homo sapiens
Source: miEAA, miRWalk GO mature

microRNAs (11):
hsa-miR-122-5p, hsa-miR-124-3p, hsa-miR-16-5p, hsa-miR-1-3p, hsa-miR-92a-3p, hsa-miR-423-3p, hsa-miR-30a-5p, hsa-miR-335-5p, hsa-miR-339-5p, hsa-miR-7-5p, hsa-miR-93-3p
